Organism: Homo sapiens
Source: Probes & Drugs

Targets (9):
- CDK12 (cyclin dependent kinase 12): biochemical pActivity 6.8
- CCNH (cyclin H): biochemical pActivity 5.07
- CDK3 (cyclin dependent kinase 3): biochemical pActivity 7.16
- CCNK (cyclin K): biochemical pActivity 6.8
- CDK9 (cyclin dependent kinase 9): biochemical pActivity 4.98
- CCNT1 (cyclin T1): biochemical pActivity 4.98
- MNAT1 (MNAT1 component of CDK activating kinase): biochemical pActivity 5.07
- CDK7 (cyclin dependent kinase 7): biochemical pActivity 5.07
- CDK13 (cyclin dependent kinase 13): biochemical pActivity 7.16

Compound: THZ531
